Compound: histamine
Organism: Homo sapiens
Source: DrugCentral

Targets (5):
- HRH1 (histamine receptor H1): agonist; mechanism of action; pKi 4.1; gpcr
- HRH2 (histamine receptor H2): pKi 4.3; gpcr
- HRH3 (histamine receptor H3): pKi 8.28; gpcr
- HRH4 (histamine receptor H4): pKi 8.1; gpcr
- TAAR1 (trace amine associated receptor 1): pKi 5.508; gpcr
